Organism: Homo sapiens
Source: DoRothEA, low-confidence levels D and E
Confidence scale: A (highest, curated) to E (lowest, predicted from motifs or co-expression)

Confidence E, positive mode of regulation (303):
ABCA8, ACVR2B, ADAR, ADCY9, ADD1, ADGRA2, ADGRL2, AHNAK, AKIP1, ANKS1A, ANO6, ANTXR2, ANXA4, APP, AR, ARB2A, ARHGAP20, ARHGEF12, ARID1B, ARID4A, ARL2BP, ARL6IP5, ARMCX1, ARPIN, ATP10D,
ATP1B2, ATP2C1, B4GAT1, BACE1, BBX, BCL2, BCL9, BICRAL, BMPR1A, BOC, BORCS8, BRD3, C1QTNF7, C2CD5, CADM1, CBR3, CBX1, CDKN1B, CDON, CDS2, CEP112, CEP68, CILK1, CLASP1, CLASP2,
CLIP3, CLSTN1, CNTN1, CPED1, CPNE3, CPQ, CREBBP, CRIM1, CRKL, CRTAP, CTSO, CYBRD1, CYP2U1, DCBLD2, DHFR2, DIPK2A, DIS3L, DIXDC1, DPYD, DSTYK, DYNC2H1, EFCAB14, EID1, EIF2AK2, EIF4E3,
ERC1, EVC, EVC2, EXD2, EXT1, EXT2, FAM117A, FAM117B, FAM120C, FAM13C, FAM171B, FAM20B, FAM220A, FAM8A1, FAXDC2, FBXL14, FBXL7, FBXO8, FGD5, FGL2, FKBP9, FOXO4, FTO, FYCO1, FZD1,
GABPA, GID4, GLG1, GLI3, GLT8D2, GNB1, GNG12, GPATCH8, GPRASP2, GPRASP3, GUCY1A1, GXYLT2, HELZ, HEPH, HERC2, HPS3, IL17RD, IRF2, IRS1, ITIH5, ITM2B, JADE2, JAZF1, JCAD, KANK2,
KIDINS220, KIF13A, KIF3C, KLHL13, KMT2C, KY, LAPTM4A, LCA5, LDOC1, LEPR, LIX1L, LNP1, LNPEP, LRP11, LRRC3, LZTS2, MAGEE1, MAN1C1, MAP3K3, MAPRE2, MARF1, MAT2B, MATN2, MBD5, MCC,
MEIS2, MIDEAS, MIMS2, MKX, MLLT10, MOCS2, MXI1, NAA30, NBR1, NCK2, NDN, NDRG3, NEO1, NFATC3, NFIA, NFIX, NMNAT3, NR2F2, NR3C1, NR3C2, NRP2, NUCKS1, OPHN1, OSBPL1A, PARD3B,
PARD6G, PBX3, PCDHB10, PCDHB7, PCDHGA12, PCDHGA4, PCDHGA9, PCDHGB6, PCDHGB7, PCDHGC3, PCYOX1, PDE5A, PGRMC1, PHF13, PHF2, PHF21A, PIP4K2B, PLEKHA5, PLSCR4, POGLUT3, PPT1, PRICKLE1, PRKCA, PRKD3, PRNP,
PRR12, PRRG1, PRUNE1, PSIP1, PTCH1, PTGR3, PTK2, PTPN13, PTPN9, PTPRA, PURA, RAI2, RALBP1, RBFOX2, RBM43, RECK, RERG, RHOT1, RMND5A, RNF130, RNF38, RPRD2, RSU1, SALL2, SAP30L,
SATB1, SCARB2, SCRN1, SEPTIN6, SEPTIN7, SERTAD2, SGCE, SH3BGRL, SMAD1, SMAD2, SMARCA2, SOCS5, SOX5, SP3, SPATS2L, SPTBN1, SSBP3, SSC5D, SSPN, STAG2, STX7, STXBP1, SUFU, TAOK3, TBC1D5,
TBC1D9, TCAF1, TCF12, TCF4, TFDP2, TGFBRAP1, TGOLN2, THAP8, THRA, TIMP2, TMCC1, TMEM140, TMEM185A, TMEM208, TMEM245, TMEM25, TMEM35A, TMEM47, TNRC18, TOGARAM1, TRIM23, TRIM32, TSPAN9, TTC23, TTC28,
TTC7B, TWSG1, UBQLN2, UST, UXS1, VGLL4, VMA22, WDR48, WDR82, WLS, WWC3, WWP1, XPO7, ZBTB4, ZC4H2, ZCCHC14, ZFP36L1, ZFTA, ZFYVE1, ZFYVE9, ZMIZ1, ZMYND11, ZNF407, ZNF423, ZNF521,
ZNF569, ZXDA, ZYG11B

Transcription factor: TSHZ1 (teashirt zinc finger homeobox 1)
